UBTF (part 4 of 4)
Homo sapiens, Harmonizome dataset ENCODE Transcription Factor Targets

upstream binding transcription factor, RNA polymerase I. This gene encodes a member of the HMG-box DNA-binding protein family. The encoded protein plays a critical role in ribosomal RNA transcription as a key component of the pre-initiation complex, mediating the recruitment of RNA polymerase I to rDNA promoter regions. The encoded protein may also play important roles in chromatin remodeling and pre-rRNA processing, and its activity is regulated by both phosphorylation and acetylation. Alternatively spliced transcript variants encoding multiple isoforms have been observed for this gene. Pseudogenes of this gene are located on the short arm of chromosomes 3, 11 and X and the long arm of chromosome 11. [provided by RefSeq, Aug 2011] (NCBI Entrez Gene Database, 7343)

Link: http://www.ncbi.nlm.nih.gov/gene/7343
Set type: transcription factor
Association: target gene-transcription factor associations by binding of transcription factor near transcription start site of gene
Measurement: transcription factor DNA-binding by ChIP-seq

Genes, continued:
CMAS, LOC399715, KIAA1328, PPIL4, ANXA9, MAFB, ATP9B, NAA16, PPP1R12A, GLT8D1, ETV4, RAB24, PABIR3, SEMA4C, CNTN2, REEP3, C1orf50, ADGRE5, DNAJA2, PNPLA3, KLHL15, POMT2, GSK3B, RPL38, C2CD4A,
HAND2-AS1, DDIT4, RPL23A, GALK2, AIRIM, SLC25A3, SNAR-A10, QSOX2, FOXG1, FNDC1, CLDN7, SNORD24, CYB561D1, MRPS16, KIAA1958, KCNA3, RTN2, RCOR3, SPATA7, CLN6, PLEKHJ1, GRK2, MIR659, PPOX, EXOC2,
GTF2IRD2, FOXA2, ATG12, GRIN2D, MED4, POLE4, EPCAM, IRF9, RNU6ATAC, C11orf52, CCDC163, MED10, SLCO4A1, SRD5A1, RCC1, CORO2B, NTHL1, MIR184, BRD3, SAP130, CYS1, RABGAP1L, DTWD2, H3C7, FAM53B,
E2F2, FOXJ2, CBLN1, PYGO1, NME4, RABEPK, DDA1, C2orf76, LINC03040, MAPK11, DDX19A, HIKESHI, SOST, SLC17A9, C6orf62, ADAM19, BTN1A1, PARP16, FLII, FADS1, FEZ1, ENC1, LINC00319, LUZP1, PNKP,
LLPH, POLR2D, PRR3, CRAMP1, FGD2, PDRG1, DNAI7, DNAJB5, SNX24, SMIM10, PLEKHG3, DESI1, NKX3-2, RGS19, RMDN3, MAP1LC3B, IRAK1, ALPL, BAMBI, RPL10, CD2BP2, NLK, PTOV1, NEK1, LENG8,
AP3S1, C1orf21, LYST, PGC, LOC729506, SPATS2, BTN2A3P, ACAA2, KIF13B, PHKA2, P2RX6, ADCK1, PRRC1, NT5DC2, LEPR, CACNA2D4, BCO2, PNPLA2, CHRNB2, KIAA1671, LRPPRC, ELOVL1, SPRTN, RPS7, SRSF8,
SCYL2, MIR4530, GLYCTK, NFS1, MTM1, PPBPP2, ENTPD3, OTULINL, FES, SEMA6B, ASTL, SFT2D1, MST1P2, DBH, MT1G, LDLR, RFC2, DOK7, PIGY, ANKRD33, DENND5B, DPP3, ERCC6L, PPP2R3A, TMEM266,
IRS1, SDF2, RPS10-NUDT3, MIR589, GRAMD1A, BBC3, HNRNPA0, CARINH, MEGF6, SESTD1, LOC644961, IFIT3, ELP1, CCZ1B, MIR451B, EPOP, FTX, PCMTD1, CEP128, RTRAF, SLC25A32, LGR4, TMEM273, HCN4, SLC25A38,
CLVS1, PRNP, PNMT, FASTKD5, LRRC42, LSM14B, GAL, PPP1R3G, FGFR2, LOC728730, OTX1, SLC25A17, PTPN2, HS1BP3, CERS5, MRPS26, CHP2, NSMCE2, LDHA, COMMD7, NOLC1, PCID2, ATP6V0D1, GNAO1-AS1, SNU13,
MAU2, GDF6, TIMCC, DSEL, LINGO1, CDCA4, P2RY1, FYB2, EXTL3, PDHX, KMT2B, LOC100505715, ASIC4, BCAT2, ANKRD36B, HINT3, HSPB6, C11orf71, MIR3684, FAM117B, SNORA65, FANCG, LHX2, SLC22A31, PPIL3,
MTCP1, SPPL2B, LNX2, DNAJB12, PRPSAP2, ADARB1, NME2, GJD2, COL6A1, HES2, SNAI1, MCCC2, MAPK15, H3C2, RECK, DHCR24, ENTPD6, PTPRE, ATXN2, MT3, CELF5, MRAS, NEDD4, GALNT14, NAA25,
KIAA0513, CPTP, OAS2, MEIG1, RBM43, RNF121, ANKRD11, SMDT1, PDLIM7, RPL29, EPB41L2, PIGS, SESN2, SLC9A7, DPF3, CEP15, PRICKLE4, SLC30A1, RTN4IP1, CKS1B, MAP2K5, ENTPD4, RNF14, LRRC14, ARFRP1,
QNG1, C3, PFDN5, SNORA84, CWC27, ABCD3, IFIH1, PLLP, ERCC8, ATP5ME, CFAP206, ACP2, G0S2, LINC01011, SNORD72, EAF1, PRORP, PRDX6, C2orf15, FBXO22, RELB, APOC4, LYPD4, KPNA4, NUDT7,
SPCS2, FBXL17, RWDD1, LUC7L3, AFDN, MARCHF9, PLK1, C1QL1, CYB5R2, ACTL9, IRF6, HPS4, RPLP0, PUS7L, LOC100287015, R3HDM2, INTS4, MIR182, KDM5C, MAN1C1, ABCB4, RRBP1, MTDH, LOC653486, MIR4281,
FYCO1, GPSM1, SLC23A2, MYD88, KDF1, MED24, RASSF8, PCSK7, S100PBP, GDF15, SIGLECL1, EPM2AIP1, NFKBIL1, NDUFA1, PRDX5, EREG, PARL, PRELID3A, RAF1, NTMT1, RAD18, CIMAP1C, SLAMF6, CHST15, LIPT2,
RAB3GAP1, BCCIP, SFSWAP, PLA2G3, LINC01600, LIN7C, PRAM1, PXYLP1, RYBP, PDGFC, HAP1, FADS2, CEP85L, SSX2IP, MIR3677, PTGES2, FZD8, LMNB1, LOC643339, PBDC1, CEP89, CHTOP, CUTA, MIR141, RHAG,
COX7A2, HELQ, MGAT5B, RIMKLA, DDX55, PKHD1L1, AMN1, KRTAP10-6, HBQ1, C17orf75, SSU72, DORIP1, BAGE2, MTF1, RBSN, OTULIN, MAN1A1, COPS6, DPY30, GTF2B, DGKI, CAVIN2, RETSAT, CPNE5, EP300,
KLHL7, SELENON, MAN2C1, GHSR, CBX8, PLAGL2, BCORL1, SLC6A13, BACH1, CPEB3, MRGPRG, MUC1, ADAT2, CEBPD, MUC5B, EIF3I, HPCAL1, EHBP1L1, ORC3, GORASP2, DGAT2L6, APEX1, BRF1, MID1IP1, PCCA,
HMSD, CADM4, P4HTM, NR6A1, SDHAF3, DAG1, PMM1, NEK8, EPHX4, KLHL17, SRM, PIKFYVE, H2BC26, BMS1, RIMS3, HCRT, CLSPN, CPLX2, PRPF38A, FPR3, SGPP1, EMG1, LATS2, KANK1, AKAP11,
B9D1, SHOX, SRSF10, CASS4, C20orf141, MMD, SGSM3, PNPLA7, CUL5, EPB41L4A, IER3, RILP, COMMD6, FDFT1, SCARB2, SIAH3, ALKBH4, PI4K2B, RAB38, CARD8, PEA15, EIF2AK3, CHRNA9, CCND3, DMTN,
PLEKHM1, GRSF1, D2HGDH, HRC, GTPBP10, AKIP1, CNNM2, ARHGAP11B, CORO7-PAM16, GNAQ, RPL31, SLC35F3, MIR2278, PRPF38B, ITGA9, CAMK2N2, MYO1E, NCOA6, LAS1L, RPN2, FAM131A, MIR4741, SLC35G1, GARRE1, SGSM1,
ATG4C, OLFML2A, BOLA3-DT, RUBCNL, RLN3, SPACA9, RNF11, GPR12, SENP1, HELZ, PLAAT1, RPP25, NKRF, DGKG, SLC38A1, KCNK6, HEY2, DUSP18, MPDU1, HR, NDUFC1, ANGPTL4, RPS6KA4, KLF6, EBNA1BP2,
KNDC1, SOCS2, BLVRB, FCGRT, DAPK1, PCDH1, PRPF6, SNORD15A, C9orf40, NTPCR, CDKL5, RBM39, IGSF1, MIR4659B, ATP5PB, RAB37, PPP2R3C, MKNK2, ABT1, LRRC75B, NEDD8, ERG28, SNORD17, AHCYL2, RCHY1,
OSBPL5, RAB28, HS3ST3B1, LENG1, GRINA, MED13, PTPN23, ANXA2, SNX14, PANK3, CHIC2, IK, NXF1, MCUR1, CDC27, MIR4484, EDN3, NIBAN1, SNORD1B, MIR4256, EBPL, KIAA0753, PTRH2, SIL1, ATG101,
DIABLO, AIM2, NFX1, MIR3678, CARMIL2, COPS2, SMAD3, DNAJC30, NUP88, AFG3L2, NDUFB1, SENP7, FSCN1, MYBL1, KCTD5, FGF14-IT1, SELENOM, IDH2, RRAGA, NLN, CTHRC1, GLCCI1, CC2D2B, ARL16, OPTN,
CIAO2A, CGAS, BUD13, SEC22A, PCNA-AS1, NUDT1, PRR16, MTSS2, OSBPL9, ALKAL2, ESD, EIF2S1, SPAST, LRRC8A, ERI3, QSER1, CNEP1R1, ELMOD1, CANX, BTBD9, SNAPC2, SSPOP, ACTR3, GALNS, MRPL3,
RNF182, ENAH, DPYSL5, NPEPL1, CYB5D1, BIRC2, HIGD2B, AGBL3, IFI6, CHEK1, MED29, REPS1, FAR1, LSR, LCN8, PIGZ, CCNYL1, DOHH, MIR3160-2, ENO2, AMOTL2, SLC25A22, AK9, PPP2R3B, SGSH,
RRP9, SLC15A3, HSPE1-MOB4, PIK3R1, PIGM, BLOC1S2, ADCY6, PIP4K2A, MTFR2, NUP93, SIRT7, PSMD12, DYRK2, INTS10, LOC100505978, BLTP2, ADAMTSL5, FCHSD1, KCNK1, PTCD2, TNFRSF10A-DT, DACT1, MAT2B, CACNB1, SPNS1,
C3orf52, GRPEL2, LOC100130691, PLAAT3, H1-3, NBPF3, COG6, CACNG3, SERHL2, HMGXB3, RUSC2, ACSM4, PVALB, PCBD1, HPX, AK7, GLRX, DHRS7, ICMT, COPB2, IMMP1L, MBP, CYP2R1, MUC6, NOA1,
ATP5MF-PTCD1, SNORA14B, CCNG1, CENPS, GALM, GPR135, ARHGAP26, PRODH, FITM2, PARP6, NBEAL2, IFNAR2, KLHDC10, MPRIP, ACTL10, HBE1, LOC100289230, EXD3, INCENP, RPS13, ERI2, RHBDD3, FNTB, SEC14L4, CASP2,
CUL2, FGF9, NGRN, PIERCE1, GSS, DXO, PHLDB1, RTCA, RIPK2, ADGRA2, BMP1, RPL11, POLR3H, PLPPR4, ATRN, QRSL1, IQSEC2, IL18, PRRC2C, MTERF4, LOC344967, MIR153-1, AGPAT3, GRAMD1B, ALG10,
DDX49, CDK6, IL11RA, H3C10, ARHGAP21, KANSL2, RBM26, KDELR3, C11orf21, MIR4693, FRG1, RNF40, NR0B2, SCN9A, RPS5, HS3ST1, ETS1, MYBPH, BLTP1, PHF2, ARFGAP1, PRND, PELI1, NAA35, FBXL5,
PIN4, GDF10, MND1, MIR4323, CDC34, IL13, BLOC1S4, GNB2, HS3ST3A1, CENPS-CORT, LY75-CD302, EIF2S3, LBR, NTSR1, ATP6V0CP3, HMGB1, ITGB1, KPTN, BCAR3, FAM229B, OGFR, ANAPC13, RNASEL, MFAP3, MIR3621,
NR2F1, SPIRE1, POLR1D, PLBD2, MNT, CPSF2, FBXO6, HYOU1, COX4I1, KIAA0040, ILF2, C12orf57, PLAA, CYP4F3, JTB, HDGFL3, SLC50A1, ESPN, ITGA5, SLC22A4, RUFY2, CNN2, EIF2B2, COA4, CELF1,
SRCIN1, SMAD6, PLEKHM3, H2AC17, GFI1B, HPN, SMO, KRT10, HOXA3, ATP6V1F, CBX7, IFT46, MRGPRE, ANTXR2, GNAZ, IFNGR1, KCTD6, AP1AR, CYTH1, PLCL2, AGFG1, ERV3-1, FANCC, PRRT1, SAV1,
NME1-NME2, ALOXE3, DCLRE1C, LOC220729, MIR4651, SNHG28, IFT172, SPHK2, JRKL, ARMH3, FRS3, MRPS23, KAT2B, RPN1, SLTM, MIR200A, OGFOD3, PTDSS2, GPR55, FLCN, MAST3, LACC1, NUSAP1, ADAT1, SLC61A1,
SPIDR, KCNH4, MOB2, LOH12CR2, IFI35, ASXL1, B3GALT4, LOC284632, COL1A1, SLC9A7P1, MNAT1, BRI3, MYO18A, CYP1A1, ABHD12, NR2C1, KCTD20, DIP2A, MCAT, C12orf43, CLNS1A, KRTCAP2, ERCC3, PHF20, SPRING1,
MFN1, AURKB, PTPRM, IMPA1, AKAP7, HRH2, ERCC1, RARA, SORCS2, SIX5, FHOD3, RSBN1, HES1, FER, CRELD2, SACK1H, ACTL6A, MAPK9, SERTAD4-AS1, SPRR2D, ELK1, RHOD, PDLIM3, ERCC2, SLC35A3,
SHROOM1, SNX21, DAZAP1, MYG1, B3GNT3, RIC1, MIR4515, PRTG, CSTF3, MIR1915HG, DPH6, LAPTM4A, NRIP3, KLF1, SART1, FBXO24, ELANE, MINDY2, FAM174C, CCDC9, RNLS, NOL9, SLC29A2, CCP110, CKS2,
SP140L, SMC1A, DET1, GTF2IRD2B, GSE1, HSCB, OPN3, MRPL9, ADGRD2, GTF3C4, BTG3, KBTBD4, DPH5, HMGN5, HMX2, ANKRD31, RNF149, GJA3, FAM89B, ASPM, AQR, NPC2, ARHGAP9, DYNLRB1, MED13L,
GSTZ1, RBM4B, SLC7A11, SH3PXD2A, DNMT3B, C6orf47, SPN, KCNQ1OT1, PSMD4, ETFDH, MIR17HG, RSAD1, SPEN, SPECC1L, DNAL1, PRMT9, MOB1B, NAT9, EPS15L1, AFMID, SLC35E2B, NCDN, CDR2, LOC100130950, MTMR1,
ADRM1, GPC6, JMY, GNG13, LHFPL5, GATD1, CFD, NELFA, SLC25A25, CFAP276, CD3D, SLC35B1, OPA3, MGA, RRM2B, ASL, ABCB11, MYL9, NINL, FBXL18, RBAK-RBAKDN, MAPT, DCAKD, ARID1B, IMMT,
NSA2, SS18L1, MRFAP1, RWDD4, MYORG, GNG5, MIR3646, SNTB2, MRPS7, SKIC2, CAMTA2, HNRNPK, RPF1, DPY19L4, SLC39A14, MLLT1, DGKD, NCAM2, SNAR-A7, RBM15, GJC2, GALE, MIR3193, HMCN1, C1orf116,
INSR, GFER, LOC200772, SCMH1, ELOF1, LAPTM5, RPL27, HS6ST1, MRPS12, DYM, MAP1S, FAS-AS1, ISCU, SAP30L, PPTC7, MGC2889, BTBD2, ITPRID2, NDUFS1, H4C16, ST20, SEPTIN1, ELOVL3, KPNA6, GPX4,
RPL24, EME2, PHF3, GTF3C1, GNPTG, SLC17A7, DCAF4, MRPL23, ADGRG3, CCDC77, SCAND2P, KAT14, ABCB10, GCSH, HTR1E, LPL, DCUN1D1, POU6F1, ARHGEF26, CPD, GLA, VSIR, FBH1, NFATC3, MIR4257,
GLUD1, B3GALT5-AS1, SNORD101, RABEP1, HNF1B, SF3B6, ALDH1L2, HEATR6, PRSS27, EEA1, NECTIN2, RGP1, COCH, PHAX, DLX2, ERFE, EPB41L4B, PSD3, GPR35, CCDC186, C2CD5, ADGRF2P, EFCAB14, PLCB2, HDAC8,
HSPA1L, BDNF-AS, FNDC5, RAPGEFL1, ATP13A2, PCNT, COX7B, SACK1G, PRPF3, HOXB13, ARMC12, GPI, PTPRC, PSPH, MAPKAPK5-AS1, F2RL1, EXOC3-AS1, CCDC134, SNX18, PREPL, SLC60A2, MTO1, HBG2, FAM20B, RNF113A,
CDCA2, CLCF1, PRKAR2A, ACBD3, PTGER3, PTGR2, SNHG10, ADORA2B, OVCA2, CDKN2C, SNX11, MAF, ELMO1, AP3M2, DNAAF2, MIR345, PJA2, NSMF, PSMA1, HS6ST3, CCR5, SPI1, PEF1, EDC4, ARL2-SNX15,
CDC20B, SOAT1, BUB1B, ODC1, MIGA1, SECISBP2, FHL3, ELP4, ARHGEF26-AS1, AIF1L, EBF4, LPIN3, COX15, EME1, KLF5, SMIM20, SAP18, RPS4X, HAND2, C1QTNF5, SPRY1, CHST7, NFKBIE, SLC4A3, SCARF2,
MIR4461, GTF3C3, LOC100128076, LRP2, MGAT4B, PHF11, MTA1, DDX20, SCD, CNTFR, NELFE, C14orf180, SH2D3C, PSD4, SSH1, DERA, ENO1, MYBPHL, PSEN1, LYRM9, PSMB4, OAZ1, DEPDC1, MIR615, SLC12A7,
RBM14-RBM4, AQP10, HARBI1, MAP4K2, DNASE2, SIRAL2, ARF3, CLDND1, MIR4521, AP2A2, CAMSAP1, CDKL4, AMER3, METTL6, G6PD, SNX30, ITGB4, CEP350, RTKN, PLEKHM2, PSKH1, PMEPA1, NUP133, GORASP1, SEPTIN6,
GPC5, PP14571, PHOSPHO2-KLHL23, RBL2, DLAT, FEM1C, SRC, APLF, CWC25, ANKRD24, CTSV, SIRT6, FCRLB, LOC100131564, PPIP5K2, ITPRIPL2, KCNK3, CENPK, MYL6B, ADD2, EFHB, RNF6, CCPG1, GABPB1, FOXO3,
PRICKLE3, GPATCH3, BLOC1S1-RDH5, LHX3, ICA1L, HECA, CRYBG1, ARPC4, SLC35A5, ATE1, H4C11, CHURC1, SOWAHC, PCCB, LOXL2, MTMR9, DNAJC18, LEAP2, SAMTOR, CDKN1B, MS4A15, MIX23, RCCD1, SGMS1, SMAD1,
MXI1, SETX, NUDCD3, EDC3, GAA, SP110, COL26A1, CTSL, EIF4EBP3, ITPK1, INSIG2, CCDC88C, SEPTIN5, SLC25A20, RPL6, KTN1, MIR1204, PRIM1, PALB2, DIPK2A, CCDC50, DUS4L, NDUFB5, RALA, NEURL1B,
ABCF2, H2BC8, SMAD7, ABRAXAS1, LOXL4, LPCAT4, CARS1, LOC100132077, MARK4, PADI4, GTF2H1, CDK14, ATP6V0B, DGCR8, CRLS1, FFAR1, BAD, AUNIP, SARS1, ARID5B, MIR3131, H3-3A, COPS7A, CLUHP3, MIR4646,
ACVRL1, NDUFA9, POLL, PLEKHA6, NBPF11, DNAAF4-CCPG1, CTSH, GPHRB, PTDSS1, SLC16A9, COX6C, PITPNA, SLC25A43, RAP1GDS1, GNL1, CDC45, RILPL1, MIR4678, PDPR, THAP12, MAGIX, BRCA1, SMARCA5, RIGI, OR4K17,
MIER2, GSTA4, UTP4, LINC00466, CDC42EP2, LILRA5, PUS1, ATG4A, DAZAP2, ODAD2, DOP1A, TENT2, RHOBTB3, PRSS22, CAPN5, IDO1, ARID3C, ESYT2, MIR3199-1, OFD1, ARAP3, GCOM1, ACCS, PHF6, ALKBH2,
MATCAP1, LOC100129083, NR1H2, LOC100289361, FAM193B, PSMA3-AS1, LARP4, CREBZF, SCARNA2, ADGRA3, NICOL1, MRTO4, MIR10A, CMPK2, CYP11A1, LY6E, RNF31, SH2B3, LYAR, FOXL2, NKPD1, R3HDM1, SAYSD1, TMT1B, CXCL2,
CXXC1P1, ROR2, PC, LINC01565, MOAP1, RBM4, ADORA2A, CATSPER2P1, ANKRD52, ANAPC2, ATP6V0E2, UQCC5, DLEC1, CXCL1, SERPINE2, MGC12916, FSIP2, TENT5C, ANAPC4, PIGV, INO80C, CCNE1, CALCB, MIR144, MYO10,
MAFG-AS1, IFI27L1, PEX16, LTA, RUBCN, NSF, CIC, PSMA4, CD52, CPQ, KCNC1, SPAG9, FBXO46, METTL8, PGLYRP1, C19orf44, PNMA1, HS2ST1, SRSF1, POMT1, PFKFB4, RBM18, DDX59, LRRIQ3, KRTAP12-1,
AVEN, PSMD14, SEPTIN9, RP9P, CCDC152, TSLIG3B, MIR19A, PHETA1, NBL1, MTX2, NUDT9, MTFR1L, COG8, HGSNAT, SHLD2, ALDH1A3, RPS6KB1, NDUFAF1, SHISA8, NUBPL, JUNB, PDXP, PARP10, NLRP12, CEP97,
COMMD9, NCAPD2, BRSK2, NRARP, ANKRD13C, NFU1, ABHD17A, H2BC5, EHMT2, SEC22C, DHRS12, SLC4A2, EEF1A2, PUS10, SCRIB, PSMB8, RIPK1, SRP68, GLOD4, ICE1, ACER2, MDM2, CCDC107, SLC9C2, PLEKHF2,
CPSF4, NECAP1, MTRR, NPTX1, PHPT1, ASPSCR1, NMNAT3, MYH16, PPP1R3B, ARHGAP19, EIF3G, IBA57, DKC1, CSAD, PPP3CB, GRB10, SLC10A3, RNPS1, HARS2, GRK4, RBM14, ATG4D, MIR212, CFAP69, BRME1,
APH1B, HTT, FRAT2, COTL1, PPP4R4, PTCD1, GPR63, GTPBP4, DTL, MINDY1, LINC00265, SNHG6, DAD1, HEY1, RIOK1, RNF125, SLC16A6, SMAD5-AS1, ROBO3, PKD2L2, KIAA1143, B3GLCT, NOP10, GUSBP2, ABHD2,
PIK3CG, LOC391322, PLCE1, NF1, NPR3, MAF1, LBX1, SLC16A14, C11orf91, GATAD2B, GLRX5, ING2, GHDC, MPZL3, SIK2, H2BC15, CUL3, DDRGK1, SPTBN4, ORAI2, BDH2, FTSJ1, MFN2, CA14, MATN2,
NOL11, HINFP, EIF3B, NEUROG1, SLC38A6, SPART-AS1, DLL4, COX17, CALB2, IQGAP1, MFSD8, INPP4A, KDSR, GPR78, FANCD2, EIF4ENIF1, EFNA1, KAZALD1, HIRA, CRYZL1, RPS29, RASD1, CERKL, B3GNT4, BATF2,
NAAA, SNX2, POLDIP2, KBTBD2, NSUN2, KCNN3, SAFB2, MGME1, LEO1, MIR3913-1, PSTK, INPP5K, DUSP10, DSN1, LINC02870, GINS4, PGAP2, SLC30A5, SPDL1, EXOC7, CSE1L, DHX15, SRGN, KMO, SIM2,
SEMA5A, ELP6, ITGA3, FARP2, CDV3, RHOU, AGO1, MIR3913-2, MED21, MAP7D1, GINS3, MIR145, ATXN7L3, CLPTM1L, RPS6KA5, SLEAR, AARS1, ALDH3B1, PREB, NEK5, MIMS1, EOLA1, EZR, MYH14, GRIK4,
CDK1, POLR2C, RNGTT, CFAP97, IL10, RANBP6, CCDC17, POP4, NECTIN1, NFATC4, GMNN, MGST3, MIER1, SH3BP1, RHBDD1, GULP1, C19orf12, CENPH, QPRT, NGFR, C16orf86, GNS, MAN2B2, CFAP58, NUP210,
DNMBP, SACK1A, DUSP19, GSTT2, FAM86FP, PBK, DAP, KDM8, ABLIM3, DAGLA, CSF3R, SAMD4B, BFAR, RPP38-DT, DNAAF5, FAXC, PLD2, HERC2, NOL12, APOM, PACRGL, EML3, CDYL2, SBNO2, SFXN5,
MMP19, MRPS33, ALDOC, GEMIN8, PAQR4, MIR3199-2, BCR, ATF7IP2, ABCB9, PLCG1, KIF21B, NRBP2, KIF15, KIAA0586, HIBADH, CNPY4, ALG10B, NAA10, ANAPC7, PPP6R3, COX20, ATN1, CNIH4, MAPDA, GUCY1A2,
BLOC1S3, SMIM11, DBI, BPNT1, CALHM4, ASB16-AS1, SGPL1, HEMK2, ETNK1, ARL4C, CTU2, ESAM, ADAM3A, KAT6A, CASKIN2, NAB1, RAVER1, MAZ, LDLRAD3, MIR378D2, EFNB1, COA5, SDHAF4, PAXIP1, PDE8A,
MIR129-1, PDK3, HNRNPU, PKNOX1, GATAD1, PLPP3, ECD, NXPH3, KIDINS220, CLTC, PTPRJ, SPIB, AP3B1, C3orf80, PTPRS, SMARCA1, PARD3, HOXA9, RPL4, ANKRD50, RRP15, PWP1, MPHOSPH6, SHCBP1, PPAN-P2RY11,
NOC4L, GIMAP5, HDDC3, RAB23, GDF1, CDC40, SRRM2, DNAH3, RAB6A, SCCPDH, SDCBP, SLC25A39, HEBP2, ACLY, SP8, SHISAL2B, KBTBD6, RBPMS, MYL12A, CAVIN1, MXD4, EIF3C, UQCC6, HERC6, ADAMTSL2,
AARSD1, GPCPD1, AGTRAP, PIR, ATP2A1, CMTM7, GPR153, KLLN, BID, FSD1, BAGE, CNST, NOTUM, KSR1, H2AC6, MIR4298, DTD1, DLX1, GON7, CCT6A2P, BORA, DSCR9, CPPED1, RUSF1, DZIP3,
EVA1C, SORBS1, RNF170, SOX13, GTSF1, ERVFRD-1, COG4, LOC440600, BCAP29, ACAP3, RPL13, SGSM2, SP4, LEMD2, MIR3197, AQP3, GRIK1, LRRC36, C5orf34, C11orf65, SPTLC2, SPTLC1, SMIM10L2B, TMEM121B, CBX3,
CCDC61, PELI3, CCDC142, NMT1, AP1G1, RAB40B, KIRREL3-AS3, PRORSD1P, C16orf95, DMXL2, EZH1, ENHO, PTK7, PAXBP1-AS1, RPUSD3, CHCHD5, NASP, CBX4, RRAGB, LCTL, MRPS21, DHPS, RTTN, MIR451A, BCL6B,
CCDC86, CCDC180, BAX, ISG20, CD68, L3HYPDH, MOB3A, CSKMT, ADD1, CFAP36, RTL10, CD8A, HMMR, FNDC3A, KLHDC1, CBLL1, SLC20A2, GOLGB1, SLC9A5, PAK1IP1, PACS1, DYNC1LI2, SCP2, FEZ2, DCAF17,
PAF1, GNAI3, DERL3, SPHK1, PRPF8, PLTP, PRKCH, FGF16, SPIN3, POLR3GL, RBM27, KRAS, MMGT1, DTX1, ARMC2, PYGB, NUDT14, MYO19, SNORA67, MIR2110, MUM1, GLS2, PA2G4, OBSL1, KCNB1,
CD58, OBP2A, H4C1, S100A13, CENPN, PPM1K, MAP6, PDE6D, BCL3, ALG8, PUS7, ILKAP, RTL6, SLC7A1, FAM111A, DYNLT3, MSRB3, FBXL2, RSBN1L, MRPL54, ALX4, CELSR3, PLK4, POLD3, ARHGAP44,
SHMT1, CDS1, NDE1, FKBP9, PDHB, H3P6, ARHGAP12, MIR4273, NOD2, SCAP, RNPEP, NAPB, NEDD8-MDP1, NT5C3A, CEP78, SLC44A1, SLC2A13, P3H1, EXOSC8, P4HA1, LCLAT1, NDUFA13, ARHGAP20, MIR2861, PVALEF,
DENND6B, ANGPTL6, SLC27A4, AK1, MIR623, MLLT11, MLST8, CEP250, MAP2K4, DIRAS1, CCDC169-SOHLH2, POPDC3, NEURL3, SCML2, INTS13, AHCY, BSPRY, SMAP2, SBK3, AP5Z1, IL12B, SHF, SNHG12, FEN1, LINC00574,
MRE11, RPL10A, IGHMBP2, FAM24B, MIR4738, GAS2L2, POLR2L, SMUG1, ELMO2, RNASEH2C, BOLA2, GGH, C22orf39, MYRIP, GALC, KATNIP, MZT1, PNPT1, GMCL2, DDX41, MIR4787, KIF4A, RBBP4, EIF3M, MTMR2,
CACNB2, LAMB3, PSMB10, ESPL1, CCT5, HADHB, GALT, ARHGEF25, GRIPAP1, AASDH, COA8, H2AC15, SAA3P, NDUFAF3, NUP42, MYO1G, EARS2, AGO3, ANXA7, ALAS1, HBG1, ARF4, ANKRD20A4P, EMC9, FNBP4,
MIR3158-1, LOC100288069, RTN4RL1, BARD1, B3GNT8, PLEKHA4, DNAJC9-AS1, LIPT1, PSMC2, CTNNB1, BAG4, LRRC40, FURIN, IKZF1, MTA2, DIPK1A, SHISA9, MIDN, GBA1, CACNA2D2, FXR2, DEK, LCN2, CREB3, ABCA1,
BRPF3, C8orf82, UTP25, MPLKIP, RASSF7, GPHRA, SF3B5, PRDX4, DCLRE1A, LRFN4, CENPQ, MIR2276, POR, DENND2C, NAE1, MROH6, CACNA1E, RUNX3, MPP7, SMIM26, ABHD6, FSCN2, MMP11, CCSER2, PNPLA8,
PRDM4, KLHL23, NDUFS2, LOC284950, ANKRD13B, CHERP, FGF8, SNRNP35, NOD1, APPL2, SRA1, ALDH6A1, RERE, OAS3, PCDHB11, ITPRIPL1, DNAJC9, PTPN18, LOC440700, DIO1, CALM2, CAV2, SND1-IT1, PROS1, TSLIG2,
LOC400548, CYLD, RPL26, SNORD68, MATCAP2, PABPC4L, FTL, CCDC110, RNF32-DT, SDHAP2, NENF, PDZD7, EIF3E, MON1B, POLR3D, MEIS1, ERF, RASL10A, ACD, ATP6V0C, BRD7, GPR161, BRPF1, MAP7, SON,
RDM1, LOC646471, CKLF-CMTM1, CBLN3, FAM131B, GYPA, CD63, NSUN7, MICOS10, LYSMD2, FAHD2A, ATF6, GXYLT1, OBI1, C21orf58, ATP7A, PDLIM1, DR1, DLGAP3, RHOT1, EN1, RILPL2, SPAG16, AKIRIN1, PYROXD2,
H2BC14, SRRD, MAD1L1, CASP6, SPIN4, GSTO1, SNORD110, PRPF31, ANTXR1, ARPC3, ADAMTS9, SNORD1C, IL17RC, RAB5C, PPP1R8, ISY1-RAB43, C16orf46, ARL6IP1, CYC1, CHRD, NAA20, RPRM, CORO7, POLR3A, ATAD2B,
CBFA2T2, SPINK4, RPL36AL, CLN3, ALDH16A1, HSD17B8, FAM234A, MIR3128, RFESD, ANPEP, SLC18A1, NDOR1, LPGAT1, CCDC78, CANT1, MDGA1, MANF, PPY, LOC113230, CPS1, FANCM, SNORD93, CNOT10, ETAA1, GP6,
RAD9A, ROM1, KLHL14, MDC1, FAM168B, PIP4K2C, MIR3155B, AGPAT1, RAB15, CDK19, PSMD3, COA7, IFT81, LOC286190, IFT25, SMARCA4, NAALAD2, LOC284837, AKR1B1, IPO7, BTG1, CEP164, CAMK1D, H3-3B, MRRF,
MIR3613, GSN, PAFAH1B2, LOC100288842, H1-1, PCTP, PRKRA, CISD3, DUSP1, SNORD37, RTEL1-TNFRSF6B, SH3GL3, SGCA, RNF20, PRXL2B, LOC283856, CLIC4, G3BP1, ARPC5, PLEKHF1, HOXC13, ALDOA, PSMB2, NOP2, LTV1,
MOB1A, GPR108, SIN3B, B4GALNT1, ITPA, SLC66A1, FAM204A, PPP1CA, MARVELD1, RHBDL3, RPAIN, HADHA, AHNAK, DBF4, DENND10P1, AP2M1, ARMC9, CLN5, HES6, H2AC13, RPL39, CLPX, NELFB, JPT1, NSFL1C,
SGO1, ATP11B, SLX4, SLC25A13, MED26, POFUT4, RGMB, TAMALIN, CD22, AHNAK2, GNL3, SLC13A2, KLF11, DUSP5P1, DMAC2L, TMEM250, SLCO5A1, HAUS2, FBF1, EML5, MAP3K1, CEP70, RFX2, CIPC, MAP1LC3B2,
ANKRD2, RNF146, CBR4, FTCDNL1, MAP3K14, DRAM2, PCM1, LY86, SEC61G, SERINC3, AKTIP, DCP2, FKBP15, MIR3650, LAGE3, PCBD2, COMMD2, IGDCC4, MORC3, RANGRF, OSGEP, PRKCE, AGO4, POC1B-GALNT4, MIR3654,
MPHOSPH10, GRK5, SMYD3, SRP19, MGLL, PRSS8, KCMF1, OXSM, CLDN23, HIGD2A, FBXO34, KIF22, PGP, MFSD6, LOC283922, ATIC, DTWD1, PABPN1, SNRPA1, EPHB4, RPP40, SORT1, CADPS2, MIR196A1, CCND2,
CGB2, REEP2, AMD1P2, GGA1, OIP5, NDUFA12, LOC153684, ARHGDIG, EML2, ETV3, ALG5, RIC8B, ATP5F1C, MKRN1, FAM120A, POMGNT2, ADGRL1, PFN2, NCEH1, HPRT1, FARS2, CSTB, LIN54, METAP1D, GABARAP,
IFT38, EHHADH, ANKRD6, MIR449B, METAP1, PPP2R5D, IL27, FYTTD1, EXOC3, RHOV, ADGRG6, SMARCA2, SLC71A2, FZD9, MMUT, CCNG2, SIDT2, PAK2, SLC12A4, MIR1228, CD40, SH2B1, PCGF5, SMIM13, SCUBE1,
PDZD11, MTMR8, SNN, ATP5F1E, CENPF, RAVER2, KDM2B, GSAP, FBXO9, GYPC, PACRG, GOLGA8A, MRPL1, IFITM3, PPP2R5B, CCNB2, LIMS1, SLC16A3, NOC3L, SH3RF1, LRIG2, ATP6AP2, EIF2AK2, PODNL1, KRABD3,
REEP5, CCNT1, POLE3, LGALS2, CDC26, RNPC3, RAB20, DEAF1, PFKL, APBB3, PXK, PARD3B, PROSER2, AKR7A2, DRC12, SEMA5B, SPRYD4, PXDC1, G3BP2, LOC100499484, ZFTA, ELK3, JMJD1C, DUSP15, PKDCC,
LOC257396, MTCH2, SND1, KRT3, DTNB, EXD1, COG2, GFM2, FAM50A, GTF2E1, ARHGEF11, PPA1, SOBP, ANKRD7, PRPF40B, CGGBP1, RHOT2, DNAJC2, PREP, API5, JMJD8, PLEKHH3, CLK3, CLOCK, CCNF,
PPIL1, INMT, MIR320B1, LIN9, C4orf46, FYN, DMPK, SNRPB2, SNX15, PUF60, ENY2, CTSD, NAA38, GPAT4, PLXNC1, MICAL1, RASGRP3, ARL5C, MS4A1, ICAM1, FKBPL, ERCC5, MIR3618, SEC14L2, KCNK10,
HM13, CHMP6, CDK8, AGAP1, LGALS8-AS1, ETV2, ABCC10, MIR639, AP1G2, PROCA1, HES3, OSTM1, NCK2, DLEU1, GTPBP8, DHRSX, CTTNBP2, PSME3IP1, SPINDOC, MAD2L2, SOX4, PRDM2, PHF10, ACADVL, ST6GALNAC2,
LIMA1, PYCR2, MIR1322, NAT8B, CRY1, CHST8, FBXW5, EOLA2, PPP1R1B, DNAJC4, ARHGAP1, MDFIC, PKP3, LOC202181, IKBKG, NHERF2, PAG1, MIR4427, FLVCR2, NADSYN1, MORF4L1, HEXB, ATP1B2, RHOH, SIRT2,
COPG1, FANCB, MIXL1, EDEM2, IL6ST, MYPOP, C17orf58, SPATA13, RHOQ, NME3, NOL10, RECQL, AHSA2P, MEF2A, MDN1, RRAS, ATOSA, GCLM, KPNA5, ANK2, ACACB, OCRL, PNO1, SP1, LCP2,
SARS2, CLEC16A, GEMIN4, BTN2A2, FUS, DOK2, ITFG1, GPN3, RALGAPB, JAZF1, SLC37A4, FHIP2A, GNG10, SPG11, ELL3, DEFB132, ROMO1, ALS2, PLEKHA2, FOXD1, DAPK2, MGC72080, LOC440028, B2M, BCAS3,
CD70, HSDL1, MYO5B, E2F1, PPP1R37, ISM2, FAM13A, GPC4, GPRIN2, DDX6, BRICD5, CCDC28B, DOK4, ADRA1A, PBX3, CNNM3, C22orf46P
